# DYRK1B (dual specificity tyrosine phosphorylation regulated kinase 1B)

Organism: Homo sapiens
Source: KEA3, PIPs library
Content: binding partners predicted by PIPs

Interacting proteins (12):
ACTN1, ACTN4, CCNB1, CDK2, DUSP1, DUSP16, DUSP2, DUSP4, DUSP6, MAPK3, MCM2, RRAS
